# riboflavin synthase activity

Organism: Arabidopsis thaliana
Source: Gene Ontology annotations
Aspect: molecular function
Evidence codes: IBA biological aspect of ancestor; IDA direct assay; IEA electronic annotation

Catalysis of the reaction: 2 6,7-dimethyl-8-(1-D-ribityl)lumazine + H+ = 5-amino-6-(D-ribitylamino)uracil + riboflavin.

Genes annotated directly (1):
- AT2G20690 (lumazine-binding family protein): enables, IDA PMID:15927885; IEA; IBA

Identifier: GO:0004746
Synonyms: vitamin B2 synthase activity
Parent terms: is a transferase activity, transferring alkyl or aryl (other than methyl) groups
